Set: SM(d17:1/24:0)
Species: Homo sapiens
Database: Harmonizome dataset HMDB Metabolites of Enzymes
Link: http://www.hmdb.ca/metabolites/HMDB11695
Set type: metabolite
Association: protein-metabolite associations by manual literature curation
Measurement: association by literature curation

Genes (48):
B3GALT5 B3GAT1 B3GNT5 CD1A CD1B CD1C CD1D CD1E CPTP ENPP7 GBA2 GBGT1 GLTP GLTPD2 GM2A GPAA1 LBP NPC2 PIGA PIGB PIGC PIGF PIGG PIGH PIGK
PIGL PIGM PIGN PIGO PIGP PIGQ PIGS PIGT PIGU PIGV PIGW PIGX PIGY PIGZ PLCD3 PLEKHA8 PLEKHA8P1 PSAP SAMD8 SMPD1 SMPD2 SMPD3 SMPD4
